Organism: Drosophila melanogaster
Source: FlyEnrichr library GO Biological Process GeneRIF Predicted zscore
Set type: genes predicted for the term from their co-expression with genes already linked to it

Genes (18):
- AGO1 (Argonaute-1)
- alpha-Cat (alpha Catenin)
- aPKC (atypical protein kinase C)
- CtBP (C-terminal Binding Protein)
- ed (echinoid)
- emc (extra macrochaetae)
- Eph (Eph receptor tyrosine kinase)
- Ephrin (ephrin)
- exd (extradenticle)
- fz (frizzled)
- Inx2 (Innexin 2)
- Inx3 (Innexin 3)
- PlexB (Plexin B)
- shg (shotgun)
- sn (singed)
- snRNP-U1-70K (small ribonucleoprotein particle U1 subunit 70K)
- TBPH (TAR DNA-binding protein-43 homolog)
- trn (tartan)

Gene set: positive regulation of protein catabolic process (GO:0045732)
